VPS41 (Homo sapiens): relations recorded in curated interaction databases

VPS41 interacts with AKTIP (BioGRID) [PMID 18799622]; AP3D1 (BioGRID) [PMID 21411634]; APP (BioGRID) [PMID 21832049]; ARL8B (BioGRID) [PMID 25908847]; BICD2 (BioGRID) [PMID 33961781]; CIAO2A (BioGRID) [PMID 33961781]; CLTB (BioGRID) [PMID 21411634]; CT55 (IntAct/BioGRID) [PMID 26186194, 28514442, 33961781]; CTDSP2 (BioGRID) [PMID 33961781]; D2HGDH (BioGRID) [PMID 33961781]; EEF1AKMT3 (BioGRID) [PMID 33961781]; ESR2 (IntAct) [PMID 21182203]; GGTLC1 (BioGRID) [PMID 33961781]; H2BC20P (IntAct/BioGRID) [PMID 30021884]; HNRNPL (BioGRID) [PMID 28611215]; HOOK1 (BioGRID) [PMID 18799622]; HOOK2 (BioGRID) [PMID 18799622]; HOOK3 (BioGRID) [PMID 18799622]; HSP90AA1 (BioGRID) [PMID 22939624]; HSP90AB1 (IntAct) [PMID 22939624]; INF2 (BioGRID) [PMID 33961781]; KDM5C (IntAct/BioGRID) [PMID 26496610]; MON1B (IntAct/BioGRID) [PMID 20434987]; NABP2 (IntAct/BioGRID) [PMID 26496610]; PLBD1 (BioGRID) [PMID 33961781].
VPS41 interacts with PLEKHG7 (BioGRID) [PMID 33961781]; PLEKHM1 (IntAct/BioGRID) [PMID 25500191, 28325809, 33452816]; PRC1 (BioGRID) [PMID 31586073]; PRKN (BioGRID) [PMID 35256949]; PRPF40A (BioGRID) [PMID 35271311]; RAB7A (BioGRID) [PMID 25445562, 28325809, 34432599]; RBM25 (BioGRID) [PMID 35271311]; RFXANK (BioGRID) [PMID 33961781]; RILP (IntAct/BioGRID) [PMID 25445562]; SNX27 (BioGRID) [PMID 34315543]; STX17 (IntAct/BioGRID) [PMID 24554770, 33422265]; SULT1C4 (BioGRID) [PMID 33961781]; TAF1 (BIND) [PMID 12808131]; TCEAL4 (IntAct/BioGRID) [PMID 26496610]; TECPR2 (IntAct/BioGRID) [PMID 28514442, 33961781]; TGFBRAP1 (IntAct/BioGRID) [PMID 26186194, 28514442, 33961781]; TRIM35 (BioGRID) [PMID 33961781]; TRIM67 (BioGRID) [PMID 36215168]; TRMU (BioGRID) [PMID 33961781]; UBE2U (IntAct/BioGRID) [PMID 19690564]; UBXN6 (BioGRID) [PMID 33961781]; UTP20 (BioGRID) [PMID 22939629]; VIPAS39 (IntAct/BioGRID) [PMID 19109425]; VIRMA (BioGRID) [PMID 29507755]; VPS11 (IntAct/BioGRID) [PMID 25500191, 26186194, 26463206, 28514442, 28931724, 33422265 and 1 more].
VPS41 interacts with VPS16 (IntAct/BioGRID) [PMID 22939629, 26186194, 26463206, 26496610, 28514442, 33961781 and 1 more]; VPS18 (IntAct/BioGRID) [PMID 22939629, 23901104, 25783203, 26186194, 26463206, 26496610 and 5 more]; VPS33A (IntAct/BioGRID) [PMID 22939629, 26186194, 26463206, 28514442, 28931724, 33961781 and 1 more]; VPS33B (IntAct/BioGRID) [PMID 19109425, 23918659]; VPS39 (IntAct/BioGRID) [PMID 33422265]; XRCC4 (BioGRID) [PMID 22939629]; ZNF512B (BIND/IntAct/BioGRID) [PMID 15231748]; ZUP1 (BioGRID) [PMID 29576527].
VPS41 is in a complex with AKTIP (CORUM) [PMID 18799622]; HOOK1 (CORUM) [PMID 18799622]; HOOK2 (CORUM) [PMID 18799622]; HOOK3 (CORUM) [PMID 18799622]; VPS11 (IntAct/CORUM) [PMID 14681455, 23351085, 24554770, 26463206, 29778605]; VPS16 (IntAct/CORUM) [PMID 14681455, 23351085, 24554770, 26463206, 29778605]; VPS18 (IntAct/CORUM) [PMID 14681455, 23351085, 24554770, 26463206, 29778605]; VPS33A (IntAct/CORUM) [PMID 14681455, 23351085, 24554770, 26463206, 29778605]; VPS39 (IntAct/CORUM) [PMID 14681455, 23351085, 24554770, 26463206, 29778605].